Set: ncRNA metabolic process
Species: Homo sapiens
Database: Harmonizome dataset GO Biological Process Annotations 2023
Description: The chemical reactions and pathways involving non-coding RNA transcripts (ncRNAs). (Gene Ontology, GO_0034660)
Link: http://amigo.geneontology.org/amigo/term/GO_0034660
Set type: biological process
Association: gene-biological process associations from curated gene annotations
Measurement: association by literature curation

Genes (18):
DICER1, MEPCE, ZCCHC8, BTBD18, XPO5, DDX17, TUT7, DTD2, NIFK, BCDIN3D, MAPT, TENT4B, ZCCHC7, KHSRP, PARN, TUT4, TRIM71, DTD1
